hydrolase activity, acting on carbon-nitrogen (but not peptide) bonds
Homo sapiens, Gene Ontology annotations

Catalysis of the hydrolysis of any carbon-nitrogen bond, C-N, with the exception of peptide bonds.

Identifier: GO:0016810
Parent terms: is a hydrolase activity
Child terms with annotated genes: hydrolase activity, acting on carbon-nitrogen (but not peptide) bonds, in linear amides (72); hydrolase activity, acting on carbon-nitrogen (but not peptide) bonds, in cyclic amides (14); hydrolase activity, acting on carbon-nitrogen (but not peptide) bonds, in linear amidines (9); hydrolase activity, acting on carbon-nitrogen (but not peptide) bonds, in cyclic amidines (33); deaminase activity (32)
Aspect: molecular function
Evidence codes: IBA biological aspect of ancestor; IDA direct assay; IEA electronic annotation

Genes annotated directly (2):
- AADAC (arylacetamide deacetylase): enables, IDA (has input flutamide) PMID:21856291; IDA (has input CHEBI:188583) PMID:24464802; IDA (has input propanil; has input monoacetyldapsone) PMID:26164127; IDA (has input ketoconazole) PMID:27422753; 1 more
- NAAA (N-acylethanolamine acid amidase): enables, IDA PMID:17980170; IBA

Genes annotated directly: enables, IEA (11):
AMDHD1, AMDHD2, CAD, CRMP1, DPYS, DPYSL2, DPYSL3, DPYSL4, DPYSL5, GDA, MTHFD2

Further genes annotated to more specific terms (118):
ASPG HINT2 HDAC9 AGMAT HDAC2 HDAC5 PTER VNN2 APOBEC1 ACER1 SIRT5 PGLYRP4 ASPA MBLAC2 HDAC11 ACER3 DCLRE1A NTAN1 NTAQ1 HDAC7 NDST4 ADAT2 HDAC6 SIRT4 HDAC3
ACR PM20D1 ARG1 BTD HINT1 CDADC1 NADSYN1 CD101 CDA ACY1 PIGL APOBEC3A AFMID KLK3 ASRGL1 ZBP1 ADA2 SIRT1 APOBEC3F AMPD1 NIT2 CTPS1 ADAD2 ADAT1 CAT
ASAH2B OPLAH PDF ALLC ACER2 HDAC8 ADAR MTHFD1 UPB1 SIRT2 HDAC10 FAAH2 DDAH1 TGM2 NIT1 DARS1 ADA APOBEC3G PGLYRP1 LACC1 HDAC1 QRSL1 DCLRE1B ADARB2 AMPD2
MAPDA HINT3 ASNS PADI2 GNPDA2 FAAH PARK7 HDAC4 ARG2 APOBEC3B NAALAD2 AICDA DCTD PADI1 DPEP1 AGA FHIT PGLYRP3 APOBEC3D PADI3 NDST1 ADARB1 NGLY1 ADAD1 ACY3
APOBEC3H MTHFD2L VNN1 PADI4 GLS GCH1 ATIC APOBEC2 NDST2 GLS2 RIDA AMPD3 ASAH1 GNPDA1 ASAH2 SIRT6 APOBEC3C PGLYRP2
